Organism: Homo sapiens
Source: TargetScan Human 7.2
Method: predicted from conserved seed matches in 3' UTRs; 8mer sites are usually the strongest, then 7mer-m8 and 7mer-A1

Predicted targets whose best site is 7mer-a1 (186):
CEP85L, PITPNM2, CAPN15, GXYLT1, ZNF354B, RBM23, CASC3, ZBTB16, SNRK, SGMS2, CSNK1G3, BTBD3, PEX5L, VPS54, AFAP1, BBOF1, NFYA, ADCYAP1, JAZF1, PRDM6, FLVCR1, RBMXL1, PTPRK, SUPT16H, ARRB1,
SLC4A8, PRELID3B, TMOD3, YPEL2, HS2ST1, AFTPH, PIK3C2A, SLC50A1, EXD2, SGPP1, FHIP2A, FOXP2, SP3, SYT1, BCORL1, SGTB, SGK1, GRID2, SNX15, RAVER1, SESN1, MPPED1, CPNE3, FOXC1, CDYL2,
PURB, CMPK1, MLXIP, RARB, PPP2CA, SV2A, ZNF740, TFAP2D, CDK13, SF3B4, TMEM170B, RBPJ, MCL1, CYLD, SOCS2, FOXP4, MEIS2, FGFR1, PTBP1, PPP2CB, SOX4, ATP6AP2, MMP15, UBE2Q1, RIC1,
XPO4, RB1CC1, GABPB2, SLC8A2, PPFIA2, GDI2, RPL17-C18orf32, TENM1, MEIS1, VIRMA, PRRT2, EPS15, LANCL2, NDRG1, PRDM16, UNC13A, GLRA2, CDK8, TBPL1, MED12L, AMD1, ZC3H14, PTPRZ1, DOT1L, PSEN1,
PTPN22, ARHGAP12, IGF1R, TRHDE, SFXN2, UBA2, TENT5A, CRTAM, SLC6A1, TMEM121B, ANKRD44, SOBP, CREB5, ZC3H11A, CNOT1, CELF1, CETN3, AGO1, ELFN1, CNN2, SLC6A6, ARHGAP9, DIAPH2, TMEM167A, KIRREL1,
KCNK7, MTCL3, RIMS1, LRRC7, RRP15, SEC61B, MAML1, NAGS, VAMP2, ANKRD12, NIPA2, SACM1L, EPHA7, ZC3H7A, SYNPO2L, KLHL42, PTPRD, RUNX1T1, FTL, POLH, PFN2, PAN3, PITPNB, PTH1R, EMP2,
KLHL9, ELAVL1, ERMP1, SLC8A1, DNAJB1, KCTD15, ZBTB35, EDEM1, CRK, MYRF, ANKRD28, NRIP3, SIMC1, KDM2A, PAX7, TM9SF3, DOLPP1, NUP153, GNB4, SYT2, SLC30A7, SLC68A1, KCND3, LHX9, PLEKHA3,
CLTA, POU6F2, TIMM17A, KIF3C, PTBP3, ASH1L, TRAM2, BICC1, QKI, RBMX, SRPK1

Predicted targets whose best site is 7mer-m8 (229):
ABCA3, ABCC9, ABHD15, ACAN, ACSL4, ADAM12, ADGRB1, AKAP10, ANGPTL4, AREL1, ARHGEF2, ARL6, ATG13, ATOH8, AVL9, AZIN1, B4GALT2, BACH1, BAZ2A, BEST3, C10orf113, C6orf132, CALML4, CAMK2G, CAND1,
CBLN2, CCSER1, CDC42, CDKN2AIP, CDR2L, CEMIP, CEMIP2, CERS2, CGGBP1, CHCHD6, CLEC11A, CLPB, CLTC, CMTM6, CNTD1, CREB1, CREBZF, CSRNP2, CTDSPL2, CTNND1, CTTNBP2, DDR1, DDX17, DDX3X, DDX3Y,
DERL2, DIP2B, DLAT, DLG5, DLGAP3, DLST, DNAJB6, DNAL1, DNM2, EDEM3, EFHD2, EHD2, EIF5A, ELOVL1, ENSG00000259316, ENSG00000260007, ENSG00000273217, ERBB2, ERLIN1, ERP44, FAM13A, FAM180A, FBXL20, FBXO27, FBXO48,
FKBP2, FKBP5, FLOT2, FOSL2, FRMD5, G3BP1, G6PD, GALNT6, GANAB, GAPVD1, GEMIN6, GHITM, GLI3, GNAI3, GOLGA3, GPM6A, GPR161, GRIK3, HMBOX1, HPCAL4, HROB, IFNAR1, INO80D, INSR, IP6K1,
KAT2A, KCNMB2, KIAA0040, KLF7, KLHL24, KMT5A, KREMEN1, LMBR1L, LMOD1, MIDEAS, MINK1, MPHOSPH9, MYCBP2, MYO9A, NADK, NCKIPSD, NCOA5, NECAP2, NME1, NNAT, NOS1AP, NPTXR, NUMA1, ODC1, OSBPL8,
OTX1, P2RX5, PACSIN1, PALD1, PAPPA, PAPSS1, PAX2, PDE6D, PGLS, PHF19, PI4K2B, PIN4, PLK3, PPAT, PPP1R9B, PPP2R5D, PPP4R3A, PPP4R3B, PRRX1, PXMP4, RAB11FIP1, RAB14, RAB3IP, RAB8A, RANBP2,
RAPGEF6, RASGRP3, RBBP4, RBM12B, RETREG1, RFX3, RNASEH2C, RNF126, RPRD2, RRAGD, RTL6, SASH1, SCN1A, SDK2, SEC14L5, SEC24A, SECISBP2L, SEMA4B, SENP1, SERTAD2, SH3GL1, SHISA5, SHISA9, SIRAL2, SLAIN2,
SLC25A25, SLC2A12, SLC35E1, SLC39A7, SLC46A1, SLC7A8, SMARCD1, SNX17, SNX18, SNX30, SOCS5, SOX11, SPOCD1, SPPL3, SPRED3, SREK1, SRRM4, SRSF2, ST13, STAM, STK3, STT3A, STXBP6, SUPT6H, SUV39H2,
SYDE1, TBC1D13, TFAP2A, TGIF2, TIMM8A, TMEM178B, TMEM184B, TMEM64, TNK2, TNNI1, TPCN2, TPI1, TRAM1, TRPC3, TRPM4, TSEN15, TXLNA, ULK3, USF3, USP2, VAV3, VCP, ZBTB5, ZC3H10, ZDHHC8,
ZFP91, ZMYM3, ZNF322, ZNF462

Predicted targets whose best site is 8mer (168):
CACUL1 POU4F1 WASF2 CYRIA CNNM4 DESI1 DELE1 NAA40 ZNF280C MAML3 MRC2 HIC2 RAB11FIP4 CCDC117 AFAP1L2 TRIM56 UCK2 TGFBR1 PCDHGA11 PNPLA2 VAT1 TAGLN2 SMPD3 CACNG4 PCDHGA5
DUSP1 GDAP2 KCTD20 CCDC144A THUMPD3 CTNNBL1 ZNF436 COL5A3 PCDHGA4 PCDHGB3 CTBP2 MSN GPR173 TTYH3 SENP2 BCL2L2 TOR2A UBXN7 NIPA1 ENPEP FAM156A SPRING1 HAPLN1 GZF1 RDH12
PCDHGA1 CAMKK2 PCDHGA9 MTCL2 SYNRG PCDHGA12 CALM1 TPM4 PCDHGB1 CSF2 ABL2 TFE3 FBXL2 KLHDC10 YES1 ANKEF1 DAAM2 BACE1 FRS2 STOM CELF6 EFEMP1 PAOX CNTNAP1 PCDHGC3
DCLRE1A NELFA PML SFXN5 SRGAP2 TRIQK GABARAPL1 PCDHGC4 RNF44 PCDHGA6 MLLT3 PCDHGA7 KLHL11 GRM5 AKAP9 LUZP1 LHX5 C12orf43 ZBTB7B LGALS8 APPL2 ZNF385A FAM117B RAP2C PROX2
SCN2B HSPA13 RTN4RL1 NFAT5 KPNA6 CD47 CDIP1 CELF5 PREX1 TMEM220 WIPI2 ARFIP2 PCDHGB4 STX5 PCDHGA8 IL6ST AP1B1 ADCY6 CORO1C MARCHF9 RCE1 IQGAP1 PCDHGB2 PUM3 ALDH5A1
QPCTL PCDHGA3 PCDHGB7 DENND11 BCL2L1 ENSG00000250424 PFKFB3 MECOM NHERF4 CHD3 ELF2 DAPK2 BAMBI LPGAT1 NCKAP5L ARHGDIA COL6A3 RCL1 JDP2 USP6 TK2 PTBP2 PCDHGA2 MYH9 VAPB
LASP1 PCDHGC5 CD300LB THRAP3 FOXL2 SFMBT2 PCDHGA10 MARF1 DOCK8 FGF1 PCDHGB6 NKX6-3 TTC31 GDNF FURIN AGRP ENTPD7 USP32

microRNA family: miR-133a-3p.1
